Organism: Drosophila melanogaster
Source: Gene Ontology annotations
Aspect: biological process
Evidence codes: IDA direct assay; IEP expression pattern; IGI genetic interaction; IMP mutant phenotype

Genes annotated directly (22):
- boss (bride of sevenless): involved in, IMP PMID:1760842; IMP PMID:3167983
- Cbl (Cbl proto-oncogene): involved in, IDA PMID:18197257
- csw (corkscrew): involved in, IGI with sev PMID:1934068; IGI with sev PMID:8620840
- dos (daughter of sevenless): involved in, IMP PMID:8681384; IGI with sev PMID:8681385
- dpn (deadpan): involved in, IMP PMID:27427987
- drk (downstream of receptor kinase): involved in, IGI with sev PMID:19083999; IGI with sev PMID:20980384; IGI with sev PMID:8462097
- Dsor1 (Downstream of raf1): involved in, IMP PMID:7958887; IGI with Ras85D PMID:8722784
- klg (klingon): involved in, IGI with Sos, sev PMID:9043060
- ksr (kinase suppressor of ras): involved in, IGI with csw PMID:11063697; IMP PMID:8722784
- mts (microtubule star): involved in, IGI with Ras85D PMID:8595878
- PDZ-GEF (PDZ domain-containing guanine nucleotide exchange factor): involved in, IMP PMID:24899161
- phyl (phyllopod): involved in, IMP PMID:12215542; IMP PMID:7859287; IEP PMID:7888014; IMP PMID:7888014; 2 more
- pnt (pointed): involved in, IMP PMID:8047146
- pros (prospero): involved in, IMP PMID:12791270
- Raf (Raf oncogene): involved in, IMP PMID:1461284; IMP PMID:8013459; IGI with csw, sev PMID:8620840; IGI with Ras85D PMID:8722784
- Rap1 (Rap1 GTPase): involved in, IMP PMID:22355117; IMP PMID:24899161
- Ras85D (Ras oncogene at 85D): involved in, IGI with sev PMID:1311054; IGI with sev PMID:1934068; IGI with csw, sev PMID:8620840; IGI with sev PMID:8681385; 1 more
- rl (rolled): involved in, IGI with Ras85D PMID:8722784
- sev (sevenless): involved in, IMP PMID:17985474; IMP PMID:2004416; IMP PMID:20980384; IMP PMID:2882603; 1 more
- sina (seven in absentia): involved in, IMP PMID:10495274; IMP PMID:12215542; IMP PMID:7972125; IGI with phyl PMID:9267026
- Sos (Son of sevenless): involved in, IGI with sev PMID:1736363; IGI with sev PMID:1846090; IGI with sev PMID:1934068; IGI with sev PMID:7725106; 1 more
- spg (sponge): involved in, IMP PMID:23747680

Further genes annotated to more specific terms (3):
- aop (anterior open)
- cnk (connector enhancer of ksr)
- ttk (tramtrack)

GO term: R7 cell fate commitment
The process in which the R7 photoreceptor commits to its cell fate. The R7 receptor contributes the central part of the rhabdomere in the apical parts of the ommatidium.
Identifier: GO:0007465
Parent terms: is a compound eye photoreceptor fate commitment; part of R7 cell differentiation
Child terms with annotated genes: sevenless signaling pathway (17)
